Phenotype: Hematemesis
Species: Homo sapiens
Database: Human Phenotype Ontology gene annotations
Description: The vomiting of blood.
Identifier: HP:0002248
Synonyms: Vomiting blood
Parent terms: is a Gastrointestinal hemorrhage

Genes with this phenotype in their diseases (19):
- ACVRL1 (activin A receptor like type 1): telangiectasia, hereditary hemorrhagic, type 2 (OMIM:600376)
- ATRX (ATRX chromatin remodeler): Neuroendocrine tumor of stomach (ORPHA:100075, occasional)
- CDKN1B (cyclin dependent kinase inhibitor 1B): Multiple endocrine neoplasia type 1 (ORPHA:652, occasional)
- CDKN2B (cyclin dependent kinase inhibitor 2B): Multiple endocrine neoplasia type 1 (ORPHA:652, occasional)
- ENG (endoglin): telangiectasia, hereditary hemorrhagic, type 1 (OMIM:187300)
- F8 (coagulation factor VIII): hemophilia A (OMIM:306700, 19/151)
- F9 (coagulation factor IX): hemophilia B (OMIM:306900, 4/31)
- FGA (fibrinogen alpha chain): congenital afibrinogenemia (OMIM:202400, 1/10)
- FGB (fibrinogen beta chain): congenital afibrinogenemia (OMIM:202400, 1/10)
- FGG (fibrinogen gamma chain): congenital afibrinogenemia (OMIM:202400, 1/10)
- GP1BA (glycoprotein Ib platelet subunit alpha): Bernard-Soulier syndrome (ORPHA:274, occasional)
- GP1BB (glycoprotein Ib platelet subunit beta): Bernard-Soulier syndrome (ORPHA:274, occasional)
- GP9 (glycoprotein IX platelet): Bernard-Soulier syndrome (ORPHA:274, occasional)
- IFIH1 (interferon induced with helicase C domain 1): Aicardi-Goutieres syndrome 7 (OMIM:615846, 1/5)
- MED12 (mediator complex subunit 12): cholestasis-pigmentary retinopathy-cleft palate syndrome (OMIM:301068, 1/4)
- MEN1 (menin 1): Multiple endocrine neoplasia type 1 (ORPHA:652, occasional)
- PKHD1 (PKHD1 ciliary IPT domain containing fibrocystin/polyductin): polycystic kidney disease 4 (OMIM:263200, 2/16)
- SPOUT1 (SPOUT domain containing methyltransferase 1): neurodevelopmental disorder with poor growth, seizures, and brain abnormalities (OMIM:621154, 1/1)
- WAS (WASP actin nucleation promoting factor): Wiskott-Aldrich syndrome (OMIM:301000); Wiskott-Aldrich syndrome (ORPHA:906, frequent)
